# retinal drusen

Organism: Danio rerio
Source: Alliance of Genome Resources disease annotations
Evidence codes: IEA electronic annotation

Colloid or hyaline bodies lying beneath the retinal pigment epithelium. They may occur either secondary to changes in the choroid that affect the pigment epithelium or as an autosomal dominant disorder of the retinal pigment epithelium.

Associated genes (3):
- cfh (complement factor H): implicated via orthology, IEA based on CFH (Hsa)
- cfhl1 (complement factor H like 1): implicated via orthology, IEA based on CFH (Hsa)
- cfhl2 (complement factor H like 2): implicated via orthology, IEA based on CFH (Hsa)

Further genes annotated to more specific terms (1):
- efemp1 (EGF-like fibulin extracellular matrix protein 1)

Identifier: DOID:2569
Parent terms: is a degeneration of macula and posterior pole; is a retinal degeneration
Child terms with annotated genes: Doyne honeycomb retinal dystrophy (1); basal laminar drusen (3)
